# multiple acyl-CoA dehydrogenase deficiency, severe neonatal type

Organism: Homo sapiens
Source: GenCC gene-disease validity submissions

Genes (1):
- FLAD1 (flavin adenine dinucleotide synthetase 1): supportive (autosomal recessive, Orphanet) PMID:27259049

Identifier: MONDO:0018332
